Gene set: tumor necrosis factor-mediated signaling pathway
Species: Homo sapiens
Database: Harmonizome dataset GO Biological Process Annotations 2023
Description: A series of molecular signals initiated by the binding of a tumor necrosis factor to a receptor on the surface of a cell, and ending with regulation of a downstream cellular process, e.g. transcription. (Gene Ontology, GO_0033209)
Link: http://amigo.geneontology.org/amigo/term/GO_0033209
Set type: biological process
Association: gene-biological process associations from curated gene annotations
Measurement: association by literature curation

Genes (39):
- ACTN4 (actinin alpha 4)
- AIM2 (absent in melanoma 2)
- BIRC2 (baculoviral IAP repeat containing 2)
- BIRC3 (baculoviral IAP repeat containing 3)
- CARD14 (caspase recruitment domain family member 14)
- CHUK (component of inhibitor of nuclear factor kappa B kinase complex)
- COMMD7 (COMM domain containing 7)
- EIF5A (eukaryotic translation initiation factor 5A)
- FOXO3 (forkhead box O3)
- IKBKB (inhibitor of nuclear factor kappa B kinase subunit beta)
- ILK (integrin linked kinase)
- JAK2 (Janus kinase 2)
- LIMS1 (LIM zinc finger domain containing 1)
- NFKBIA (NFKB inhibitor alpha)
- PLVAP (plasmalemma vesicle associated protein)
- PTK2B (protein tyrosine kinase 2 beta)
- PYCARD (PYD and CARD domain containing)
- PYDC1 (pyrin domain containing 1)
- RELA (RELA proto-oncogene, NF-kB subunit)
- RIPK1 (receptor interacting serine/threonine kinase 1)
- RRAGA (Ras related GTP binding A)
- ST18 (ST18 C2H2C-type zinc finger transcription factor)
- STAT1 (signal transducer and activator of transcription 1)
- TMSB4X (thymosin beta 4 X-linked)
- TNF (tumor necrosis factor)
- TNFRSF11A (TNF receptor superfamily member 11a)
- TNFRSF1A (TNF receptor superfamily member 1A)
- TNFRSF1B (TNF receptor superfamily member 1B)
- TNFSF11 (TNF superfamily member 11)
- TNFSF18 (TNF superfamily member 18)
- TP53 (tumor protein p53)
- TRADD (TNFRSF1A associated via death domain)
- TRAF1 (TNF receptor associated factor 1)
- TRAF2 (TNF receptor associated factor 2)
- TRAF3 (TNF receptor associated factor 3)
- TRAF4 (TNF receptor associated factor 4)
- TRAF5 (TNF receptor associated factor 5)
- TRAF6 (TNF receptor associated factor 6)
- TXNDC17 (thioredoxin domain containing 17)
